microRNA set: Rb1cc1
Species: Mus musculus
Database: miEAA, miRTarBase mature

microRNAs (1):
mmu-miR-301b-3p
